Organism: Mus musculus
Source: MSigDB 2026.2.Mm, Mammalian Phenotype Ontology

Members (28):
Aifm1, Asic3, Atoh7, Cabp4, Cacna1f, Cacna2d4, Cox14, Crx, Cwc27, Epor, Erc2, Gja10, Irf3, Large1, Lpcat1, Lrp5, Ncam1, Nphp1, Nphp4, Pde6b, Prom1, Prph2, Rho, Syne2, Taco1,
Trim2, Trpm1, Uchl3

Set: MP_THIN_RETINA_OUTER_PLEXIFORM_LAYER
reduced thickness of the retinal layer that is the site of synapses between the rods and cones (axons) and the horizontal and bipolar cells (dendrites)
Exact source: MP:0008519
